Organism: Mus musculus
Source: Alliance of Genome Resources curated wild-type expression
Aspect: anatomical structure

Genes expressed here (4):
- Cthrc1 (collagen triple helix repeat containing 1): (TS20, RNA in situ)
- Slc27a2 (solute carrier family 27 (fatty acid transporter), member 2): (TS21, RNA in situ)
- Clp1 (CLP1, cleavage and polyadenylation factor I subunit): (TS20, RNA in situ)
- Fgf15 (fibroblast growth factor 15): (TS23, RNA in situ)

Structure: rest of cranial mesonephric tubule of male
Identifier: EMAPA:30536
Synonyms: rest of cranial mesonephros tubule of male
Parent terms: is a rest of cranial mesonephric tubule; part of cranial mesonephric tubule of male
